# regulation of Golgi inheritance

Organism: Gallus gallus
Source: Gene Ontology annotations
Aspect: biological process
Evidence codes: IEA electronic annotation

Any process that modulates the rate, frequency or extent of Golgi inheritance. Golgi inheritance is the partitioning of Golgi apparatus between daughter cells at cell division.

Genes annotated directly (2):
- MAP2K1 (mitogen-activated protein kinase kinase 1): involved in, IEA
- MAP2K2 (mitogen-activated protein kinase kinase 2): involved in, IEA

Identifier: GO:0090170
Parent terms: is a regulation of Golgi organization
Regulates: regulates Golgi inheritance
